Organism: Danio rerio
Source: FishEnrichr library Phenotype GeneRIF Predicted zscore
Set type: genes predicted for the term from their co-expression with genes already linked to it

Genes (64):
- ahr2 (aryl hydrocarbon receptor 2)
- akt2 (AKT serine/threonine kinase 2)
- aqp8a.1 (aquaporin 8a, tandem duplicate 1)
- bmp10 (bone morphogenetic protein 10)
- cav1 (caveolin 1)
- ccdc80 (coiled-coil domain containing 80)
- cdc25b (cell division cycle 25B)
- cdh1 (cadherin 1, type 1, E-cadherin (epithelial))
- cdh5 (cadherin 5)
- cdt1 (chromatin licensing and DNA replication factor 1)
- cnn2 (calponin 2)
- ctnna1 (catenin alpha 1)
- ctnnb2 (catenin, beta 2)
- ctsk (cathepsin K)
- cyp17a1 (cytochrome P450 family 17 subfamily A member 1)
- dock1 (dedicator of cytokinesis 1)
- dusp6 (dual specificity phosphatase 6)
- ehd1b (EH domain containing 1b)
- epas1b (endothelial PAS domain protein 1b)
- ephb4b (eph receptor B4b)
- erbb2 (erb-b2 receptor tyrosine kinase 2)
- fam53b (family with sequence similarity 53 member B)
- flii (FLII actin remodeling protein)
- flncb (filamin C, gamma b (actin binding protein 280))
- flt1 (fms related receptor tyrosine kinase 1)
- fzd2 (frizzled class receptor 2)
- gata5 (GATA binding protein 5)
- heatr1 (HEAT repeat containing 1)
- heg1 (heart development protein with EGF like domains 1)
- hspa12b (heat shock protein family A (Hsp70) member 12B)
- igf2b (insulin like growth factor 2b)
- il6st (interleukin 6 cytokine family signal transduce)
- itga5 (integrin subunit alpha 5)
- kdr (kinase insert domain receptor (a type III receptor tyrosine kinase))
- krt8 (keratin 8)
- lbx2 (ladybird homeobox 2)
- lpp (LIM domain containing preferred translocation partner in lipoma)
- ltbp3 (latent transforming growth factor beta binding protein 3)
- mmp15a (matrix metallopeptidase 15a)
- msna (moesin a)
- myh10 (myosin, heavy chain 10, non-muscle)
- myo1cb (myosin Ic, paralog b)
- notch1b (notch receptor 1b)
- pard6gb (par-6 family cell polarity regulator gamma b)
- pdgfrb (platelet-derived growth factor receptor, beta polypeptide)
- piezo1 (piezo type mechanosensitive ion channel component 1 (Er blood group))
- plxnb2a.1 (plexin b2a, tandem duplicate 1)
- prdm5 (PR domain containing 5)
- rab11a (RAB11a, member RAS oncogene family)
- rab8a (RAB8A, member RAS oncogene family)
- rhoua (ras homolog family member Ua)
- rock2a (rho-associated, coiled-coil containing protein kinase 2a)
- ror2 (receptor tyrosine kinase-like orphan receptor 2)
- runx1 (RUNX family transcription factor 1)
- sall4 (spalt-like transcription factor 4)
- sele (selectin E)
- srgap2 (SLIT-ROBO Rho GTPase activating protein 2)
- sulf1 (sulfatase 1)
- tgfb3 (transforming growth factor, beta 3)
- uhrf1 (ubiquitin-like with PHD and ring finger domains 1)
- vclb (vinculin b)
- wls (Wnt ligand secretion mediator)
- yap1 (Yes1 associated transcriptional regulator)
- zfpm1 (zinc finger protein, FOG family member 1)

Set: endocardium morphogenesis
